microRNA set: Lap3
Species: Mus musculus
Database: miEAA, miRTarBase mature

microRNAs (2):
mmu-miR-687, mmu-miR-1896
